Organism: Homo sapiens
Source: Enrichr library Rummagene transcription factors
Set type: gene sets mined from supplementary tables of open-access papers
Resource: https://rummagene.com/

Genes (203):
TNS1, WDR77, SMARCA4, RPRD1B, MARCKSL1, EAF1, NCK1, DBR1, POLR2A, ARHGAP27, GTPBP1, ARHGEF6, SPHK2, PDPK1, ARHGAP22, SMARCC1, SKIC2, TRA2B, RBM25, TERF2, CCNY, DOCK7, NOP58, SRRM2, SASH1,
FBL, HDAC4, NVL, MCRIP1, MAX, IRF3, RMDN3, G3BP1, FNBP4, NCOA3, AHNAK2, ANKRD17, NELFE, GIGYF2, TMEM176B, G3BP2, ACIN1, MINK1, PPP2R5D, MAPK3, STX7, STRIP1, CEP170, ARHGAP45, PPP1R12A,
BCLAF1, MCM3, ARID4A, VIM, GIT1, MATR3, EIF3B, NHERF1, VIPAS39, CASP8, HNRNPD, PLEKHO2, WIPF1, NUP188, U2AF2, DKC1, CTTNBP2NL, DCP1A, THUMPD1, TDP1, XRN2, ATXN2L, NUCB1, RIN2, WDR33,
SASH3, SEC16A, GAB2, PRRC2A, THRAP3, CAPZA1, BCKDK, AFTPH, BLNK, MARCKS, FMNL1, YJU2, PIMREG, ROCK1, CC2D1B, DLGAP5, LIMA1, BUD13, TJAP1, DOK3, BAP1, PPP1R10, RAB11FIP5, PAK4, NES,
SLTM, CSTF3, TCOF1, DAB2, ELMO1, ARHGAP12, RRP9, PGRMC1, MAP3K7, SOD1, ATG2B, PPP2R5A, PXN, ABI2, SH3BP5L, TLN1, EIF3CL, PLCL2, PATL1, NUMA1, SF3B2, PIP5K1A, TTLL12, HMGN1, WIZ,
HSP90AB3P, DAP, NECAP2, PHRF1, MYH9, BSN, SRRM1, BRAF, EIF3C, RLIM, NDRG3, CLIP1, PRKAR1A, HNRNPA1L2, CLASP2, PPIG, NKTR, CYBA, PLEC, PDLIM2, ETV6, GPN1, LARP1, SLC16A1, STMN1,
HNRNPA1, TCEA1, KLC4, BICRA, TNS3, PRCC, FYB1, SNIP1, SETD1A, RBBP6, RALBP1, ARHGAP31, CLASRP, IRF2BP2, RRP15, CD2BP2, KIF16B, PDPK2P, NOLC1, BAIAP2, ELF1, ARHGAP9, TPD52, CIT, SYNRG,
PHACTR4, LARP4B, HNRNPA1L3, SNW1, ABCF1, KLC2, ZC3H13, TRIM28, BOD1L1, TBC1D10B, SREK1IP1, ATXN2, SRSF1, RSRC2, DOCK2, AIMP2, NAB2, HSP90AB1, KIDINS220, GPKOW, ZC3H18, PNN, DIP2B, CFL1, GAB4,
SRSF11, CCDC86, POP1

Gene list: PMC4227906-pr5002466 Si 003.xlsx-LPS-Unnamed 1 IRF6
Study: PMC4227906
